Set: Erythroleukemia_cell (part 1 of 2)
Species: Homo sapiens
Database: Enrichr library Jensen TISSUES
Set type: genes or proteins expressed in a tissue or cell type
Resource: http://tissues.jensenlab.org/

Genes (4260):
AAK1, AARS1, AARSD1, AASDH, AASDHPPT, AATF, ABCC1, ABCC4, ABCC5, ABCE1, ABCF1, ABCF2, ABCF3, ABI1, ABL1, ABL2, ABRAXAS1, ABRAXAS2, ACACA, ACADVL, ACAP2, ACBD3, ACBD5, ACBD6, ACD,
ACIN1, ACLY, ACO2, ACOX1, ACSL3, ACSL4, ACSS2, ACTL6A, ACTR8, ADAM17, ADAM9, ADAR, ADARB1, ADAT1, ADD1, ADD2, ADD3, ADGRB1, ADGRE5, ADH5, ADNP, ADPRS, ADRM1, ADSL, AEBP2,
AFDN, AFF1, AFF4, AFG2A, AFTPH, AGAP1, AGAP3, AGFG1, AGGF1, AGO2, AGO3, AGPS, AGTPBP1, AGTRAP, AHCTF1, AHCY, AHCYL1, AHDC1, AHI1, AHNAK, AHSA1, AHSG, AIF1, AIFM1, AIMP1,
AJUBA, AK1, AK2, AKAP1, AKAP10, AKAP11, AKAP12, AKAP17A, AKAP19, AKAP8, AKAP8L, AKAP9, AKIRIN1, AKIRIN2, AKNA, AKR1A1, AKR7A2, AKT1, AKT1S1, AKT2, AKTIP, ALDH1A2, ALDH4A1, ALDOA, ALDOC,
ALG3, ALG5, ALKBH4, ALKBH5, ALMS1, ALS2, ALX4, ALYREF, AMBRA1, AMFR, AMOTL1, AMPD2, AMPD3, ANAPC1, ANAPC10, ANAPC2, ANAPC4, ANAPC5, ANAPC7, ANGEL1, ANK1, ANK3, ANKHD1, ANKHD1-EIF4EBP3, ANKIB1,
ANKLE2, ANKRD11, ANKRD12, ANKRD13D, ANKRD17, ANKRD26, ANKRD27, ANKRD28, ANKRD36C, ANKRD50, ANKS1A, ANKS6, ANKZF1, ANLN, ANP32B, ANXA1, AP1AR, AP1M1, AP2A1, AP2M1, AP3B1, AP3D1, AP3S1, AP4B1, APBA2,
APBA3, APC, APEH, APEX1, API5, APOBR, APPL1, APRT, ARAF, ARAP1, ARAP3, ARCN1, ARF4, ARFGAP1, ARFGAP2, ARFGAP3, ARFGEF1, ARFGEF2, ARFIP1, ARFIP2, ARGLU1, ARHGAP1, ARHGAP11A, ARHGAP12, ARHGAP15,
ARHGAP17, ARHGAP18, ARHGAP19, ARHGAP21, ARHGAP22, ARHGAP23, ARHGAP24, ARHGAP25, ARHGAP35, ARHGAP39, ARHGAP4, ARHGAP45, ARHGAP5, ARHGAP6, ARHGAP9, ARHGDIA, ARHGEF1, ARHGEF10, ARHGEF11, ARHGEF12, ARHGEF16, ARHGEF2, ARHGEF40, ARHGEF6, ARHGEF7,
ARID1A, ARID1B, ARID2, ARID3A, ARID3B, ARID4A, ARID4B, ARIH2, ARK2N, ARL14EP, ARL2BP, ARL6IP4, ARL6IP6, ARMC1, ARMC10, ARMCX3, ARPC1B, ARPC5L, ARPP19, ARRB1, ARVCF, ASAP1, ASAP2, ASCC2, ASCC3,
ASF1A, ASH2L, ASMTL, ASNS, ASPM, ASPSCR1, ASXL1, ASXL2, ATAD1, ATAD2, ATAD2B, ATAD3A, ATAD5, ATAT1, ATE1, ATF1, ATF2, ATF3, ATF5, ATF7, ATF7IP, ATF7IP2, ATG13, ATG16L1, ATG2A,
ATG2B, ATG4C, ATG4D, ATG9A, ATL2, ATM, ATN1, ATOX1, ATP11B, ATP11C, ATP13A1, ATP13A2, ATP13A3, ATP1A1, ATP2A2, ATP2A3, ATP2B1, ATP2B4, ATP2C1, ATP5F1A, ATP5F1B, ATP5F1C, ATP5IF1, ATP5PF, ATP6AP1,
ATP6V0A1, ATP6V0A2, ATP6V1A, ATP7A, ATP7B, ATP8B2, ATR, ATRIP, ATRX, ATXN10, ATXN1L, ATXN2, ATXN2L, ATXN3, ATXN7L3, AUNIP, AUP1, AURKB, AVEN, AXIN1, AZI2, B4GALT2, BABAM1, BABAM2, BACH1,
BAD, BAG2, BAG3, BAG4, BAG6, BAHD1, BAIAP2, BAIAP2L1, BANP, BAP1, BARD1, BATF3, BAZ1A, BAZ1B, BAZ2A, BAZ2B, BBC3, BBX, BCAR1, BCAS2, BCAS3, BCKDK, BCL2L11, BCL2L12, BCL2L13,
BCL2L2, BCL2L2-PABPN1, BCL7A, BCL7B, BCL7C, BCL9, BCL9L, BCLAF1, BCLAF3, BCOR, BCORL1, BCR, BCS1L, BECN1, BEGAIN, BET1, BET1L, BHLHE40, BICD2, BIRC6, BLM, BLOC1S3, BLOC1S4, BLTP1, BLTP3A,
BLVRA, BLVRB, BLZF1, BMP2K, BMS1, BNIP2, BNIP3L, BOD1L1, BOP1, BORA, BORCS6, BPNT1, BPTF, BRAF, BRAP, BRAT1, BRCA1, BRCA2, BRCC3, BRD1, BRD3, BRD4, BRD7, BRD8, BRD9,
BRF1, BRF2, BRIP1, BRIX1, BRME1, BRPF1, BRPF3, BRSK1, BRWD1, BRWD3, BSG, BSN, BTAF1, BTBD7, BTF3, BTG1, BTK, BUB1, BUB1B, BUB3, BUD13, BYSL, C11orf24, C14orf93, C18orf54,
C19orf47, C1orf116, C1orf198, C1orf35, C1orf52, C1QBP, C2CD2, C2CD2L, C2CD3, C2CD5, C5orf15, C6orf47, C9orf78, CAAP1, CABIN1, CACTIN, CACYBP, CAD, CALCOCO1, CALCOCO2, CALM1, CALM2, CALM3, CALU, CAMK2G,
CAMKK1, CAMKK2, CAMLG, CAMSAP1, CAMSAP2, CAMSAP3, CAND1, CANX, CAP1, CAPN1, CAPN15, CAPNS1, CAPZA1, CAPZA2, CAPZB, CARD11, CARD6, CARD9, CARHSP1, CARMIL2, CARS1, CASC3, CASKIN1, CASKIN2, CASP2,
CASP3, CASP7, CASP9, CASS4, CAST, CAT, CAVIN1, CAVIN2, CBARP, CBFA2T2, CBFA2T3, CBL, CBLL1, CBS, CBX1, CBX2, CBX3, CBX5, CBX6, CBX8, CBY1, CC2D1A, CC2D1B, CCAR1, CCAR2,
CCDC102A, CCDC106, CCDC120, CCDC124, CCDC136, CCDC14, CCDC174, CCDC28B, CCDC50, CCDC51, CCDC6, CCDC61, CCDC8, CCDC85C, CCDC86, CCDC88A, CCDC88C, CCDC9, CCDC91, CCM2, CCNA2, CCNB2, CCND2, CCND3, CCNE1,
CCNE2, CCNH, CCNK, CCNL1, CCNL2, CCNT1, CCNT2, CCNY, CCNYL1, CCP110, CCPG1, CCSER2, CCT2, CCT3, CCT4, CCT5, CCT6A, CCT8, CCZ1, CCZ1B, CD2AP, CD2BP2, CD69, CD80, CD99,
CDAN1, CDC14A, CDC16, CDC20, CDC23, CDC25A, CDC25B, CDC25C, CDC26, CDC27, CDC37, CDC37L1, CDC40, CDC42BPA, CDC42BPB, CDC42BPG, CDC42EP1, CDC42EP3, CDC42EP4, CDC5L, CDC6, CDC7, CDC73, CDCA2, CDCA3,
CDCA5, CDCA7, CDCA8, CDK1, CDK11A, CDK11B, CDK12, CDK13, CDK16, CDK17, CDK5, CDK5RAP2, CDK7, CDKAL1, CDKN2AIP, CDR2, CDS2, CDT1, CDV3, CDYL, CEBPZ, CELF1, CENPA, CENPB, CENPC,
CENPE, CENPF, CENPH, CENPL, CENPN, CENPO, CENPP, CENPT, CENPU, CEP120, CEP128, CEP131, CEP135, CEP152, CEP162, CEP164, CEP170, CEP192, CEP20, CEP250, CEP295, CEP350, CEP41, CEP43, CEP44,
CEP55, CEP57, CEP57L1, CEP63, CEP68, CEP72, CEP78, CEP85, CEP85L, CEP97, CEPT1, CERS2, CERT1, CETN2, CETN3, CFAP36, CFAP410, CFDP1, CFL1, CFL2, CGN, CHAF1A, CHAF1B, CHAMP1, CHCHD3,
CHCHD4, CHD1, CHD1L, CHD2, CHD3, CHD4, CHD7, CHD8, CHD9, CHEK1, CHERP, CHFR, CHLSN, CHMP1A, CHMP2A, CHMP2B, CHMP3, CHMP7, CHORDC1, CHTF18, CHTF8, CHTOP, CIAPIN1, CIC, CINP,
CIP2A, CIPC, CIRBP, CIRSR, CIT, CITED1, CIZ1, CKAP2, CKAP2L, CKAP5, CKB, CLASP1, CLASP2, CLASRP, CLCC1, CLCN2, CLCN7, CLDN12, CLEC16A, CLIC1, CLINT1, CLIP1, CLIP2, CLK1, CLK2,
CLK3, CLK4, CLN3, CLNS1A, CLPX, CLSPN, CLTA, CLTB, CLTC, CLUH, CMBL, CMIP, CMTM4, CMTM6, CMTR1, CNKSR3, CNN2, CNNM2, CNNM3, CNNM4, CNOT1, CNOT12, CNOT2, CNOT4, CNP,
CNTRL, CNTROB, COA4, COA5, COBLL1, COG3, COG4, COG5, COIL, COMMD10, COPA, COPB2, COPE, COPG1, COPG2, COPS3, COPS7A, COPS8, COQ4, COX17, COXFA4, CPAP, CPD, CPEB4, CPNE3,
CPOX, CPPED1, CPSF1, CPSF3, CPSF4, CPSF6, CPSF7, CRACR2B, CRAMP1, CRBN, CREB1, CREB3L2, CREBBP, CREM, CRK, CRKL, CRLF3, CRTC1, CRTC2, CRTC3, CSDE1, CSE1L, CSF1, CSNK1A1, CSNK1D,
CSNK1E, CSNK1G2, CSNK1G3, CSNK2B, CSPP1, CSRP1, CSTF2, CSTF2T, CSTF3, CTBP1, CTDP1, CTDSP2, CTDSPL2, CTIF, CTNNA1, CTNNBL1, CTNND1, CTPS1, CTPS2, CTR9, CTTN, CTTNBP2NL, CTU1, CTU2, CUL2,
CUL3, CUL4A, CUL4B, CUL5, CUL9, CUX1, CWC22, CWC25, CWC27, CWF19L2, CXXC1, CXXC5, CYBA, CYBRD1, CYC1, CYCS, CYFIP1, CYLD, CZIB, DAAM1, DAB2, DACT3, DAG1, DAGLB, DAP,
DAPK1, DAPK2, DAPK3, DARS1, DARS2, DAXX, DBF4, DBN1, DBNDD1, DBNL, DCAF1, DCAF10, DCAF15, DCAF6, DCBLD1, DCK, DCLRE1A, DCLRE1C, DCP1B, DCP2, DCPS, DCTD, DCTN1, DCTN2, DCTN4,
DCTPP1, DCUN1D5, DDA1, DDB2, DDHD1, DDI2, DDIT4, DDRGK1, DDX1, DDX10, DDX11, DDX17, DDX20, DDX21, DDX24, DDX27, DDX39A, DDX39B, DDX3X, DDX41, DDX42, DDX46, DDX47, DDX5, DDX50,
DDX51, DDX54, DDX55, DDX56, DDX59, DEAF1, DEF6, DEK, DELE1, DENND1A, DENND4A, DENND4B, DENND4C, DENND5A, DENND5B, DENR, DEPDC1, DEPDC1B, DERL1, DFFA, DGCR2, DGCR8, DGKZ, DHCR7, DHX15,
DHX16, DHX29, DHX30, DHX36, DHX38, DHX9, DIAPH1, DIAPH3, DICER1, DIDO1, DIP2A, DIP2B, DIS3, DIS3L, DIS3L2, DIXDC1, DKC1, DKFZP686D09174, DLAT, DLC1, DLD, DLG1, DLG5, DLGAP4, DLGAP5,
DMAC2, DMAP1, DMD, DMTN, DMWD, DMXL1, DMXL2, DNAAF2, DNAJA1, DNAJA3, DNAJB1, DNAJB6, DNAJB9, DNAJC1, DNAJC17, DNAJC19, DNAJC2, DNAJC5, DNAJC6, DNAJC7, DNAJC8, DNAJC9, DNM1L, DNMBP, DNMT1,
DNMT3A, DNMT3B, DNPH1, DNTTIP2, DOCK11, DOCK2, DOCK6, DOCK7, DOCK8, DOCK9, DOK1, DOK2, DOK3, DONSON, DOP1B, DOT1L, DPF2, DPH2, DPH5, DPH7, DPM1, DPP9, DR1, DROSHA, DSG2,
DSN1, DST, DSTN, DTD1, DTL, DTNBP1, DTWD2, DTX2, DTX3L, DUS2, DUS3L, DUSP12, DUSP22, DUSP9, DUT, DVL2, DVL3, DYNC1H1, DYNC1I2, DYNC1LI1, DYNC1LI2, DYNC2I1, DYRK1A, DYRK2, E2F4,
E2F7, E2F8, EAF1, EAF2, EBAG9, EBNA1BP2, ECD, ECI2, ECPAS, ECT2, EDC3, EDC4, EDF1, EEA1, EED, EEF1AKMT1, EEF1AKMT2, EEF1B2, EEF1D, EEF2, EEF2K, EEFSEC, EEPD1, EFCAB14, EFHD2,
EFNB1, EFR3A, EFTUD2, EGLN1, EGLN2, EHBP1, EHBP1L1, EHD1, EHD2, EHD4, EHHADH, EHMT1, EHMT2, EI24, EIF1, EIF1AD, EIF1B, EIF2A, EIF2AK2, EIF2AK4, EIF2B3, EIF2B4, EIF2D, EIF2S1, EIF2S2,
EIF3A, EIF3B, EIF3E, EIF3F, EIF3G, EIF3H, EIF3I, EIF3J, EIF3K, EIF3M, EIF4A1, EIF4A2, EIF4A3, EIF4B, EIF4E, EIF4E2, EIF4EBP1, EIF4EBP2, EIF4ENIF1, EIF4G1, EIF4G2, EIF4G3, EIF4H, EIF5, EIF5B,
ELAC2, ELAPOR2, ELAVL1, ELF1, ELF2, ELF4, ELK1, ELL, ELMO2, ELOA, ELP1, ELP5, EMC4, EMD, EME1, EML3, EML4, EMSY, ENGASE, ENKD1, ENO1, ENO2, ENSA, ENTR1, ENTREP3,
EP300, EP400, EPB41, EPB41L1, EPB41L2, EPB41L5, EPC1, EPC2, EPG5, EPHB4, EPN1, EPN2, EPOR, EPPK1, EPRS1, EPS15, EPS15L1, EPS8L1, EPS8L2, ERAL1, ERBB2, ERBB3, ERBIN, ERC1, ERCC3,
ERCC5, ERCC6, ERCC6L, ERF, ERH, ERI1, ERO1A, ERRFI1, ESCO1, ESCO2, ESF1, ESPL1, ESS2, ESYT1, ESYT2, ETAA1, ETF1, ETFA, ETS1, ETV3, ETV4, ETV5, ETV6, EVI2B, EVI5,
EVI5L, EVL, EXO1, EXOC1, EXOC2, EXOC3L4, EXOC4, EXOC5, EXOSC1, EXOSC10, EXOSC2, EXOSC3, EXOSC5, EXOSC7, EXOSC9, EXPH5, EYA3, EZH2, EZHIP, F11R, F2R, FAAP100, FAAP20, FADD, FAF1,
FAM110B, FAM114A1, FAM114A2, FAM117A, FAM117B, FAM120A, FAM124B, FAM13A, FAM13B, FAM156A, FAM156B, FAM168B, FAM171A1, FAM171A2, FAM193B, FAM241B, FAM53A, FAM76B, FAM8A1, FAN1, FANCA, FANCD2, FANCE, FANCI, FANCM,
FARP2, FARSA, FASN, FASTKD2, FASTKD4, FASTKD5, FBF1, FBH1, FBL, FBRS, FBRSL1, FBXL20, FBXO11, FBXO28, FBXO30, FBXO38, FBXO4, FBXO5, FBXO6, FBXO9, FBXW5, FCHO1, FCHO2, FCHSD2, FDX1,
FDXR, FEN1, FER, FERMT3, FEZ2, FGD3, FGD6, FGF13, FGFR1OP2, FGFR3, FH, FHIP1B, FHOD1, FIGNL1, FIP1L1, FKBP15, FKBP3, FKBP4, FKBP5, FKBP8, FKBPL, FLAD1, FLCN, FLII, FLNA,
FLNB, FLNC, FLOT1, FLVCR1, FLYWCH1, FLYWCH2, FMNL1, FNBP1, FNBP1L, FNBP4, FNDC3A, FNDC3B, FNIP1, FNIP2, FOSL2, FOXA1, FOXC1, FOXJ2, FOXJ3, FOXK1, FOXK2, FOXL2, FOXM1, FOXO3, FOXP1,
FOXP4, FPGS, FRA10AC1, FRMD4A, FRMD8, FRYL, FSAF1, FSCN1, FTO, FTSJ1, FTSJ3, FUBP1, FUBP3, FUNDC1, FUNDC2, FUS, FXR1, FXR2, FYB1, FYCO1, FYN, FYRD1, FYTTD1, FZR1, G3BP1,
G3BP2, G6PD, GAB1, GAB2, GAB3, GADD45A, GAK, GALM, GALNT2, GALNT5, GANAB, GAPDH, GAPVD1, GAREM2, GARS1, GART, GAS2L1, GAS2L3, GATA1, GATA2, GATAD2A, GATAD2B, GBF1, GCC2, GCFC2,
GCLC, GCN1, GDI2, GEMIN4, GEMIN5, GEMIN6, GEMIN7, GET4, GFM1, GFPT1, GGA1, GGA2, GGNBP2, GGT7, GID8, GIGYF1, GIGYF2, GIN1, GINS2, GIPC1, GIT1, GIT2, GLCCI1, GLE1, GLI4,
GLRX2, GLRX3, GLUL, GLYR1, GMDS, GMIP, GMNN, GMPS, GNG5, GNL1, GNS, GOLGA2, GOLGA3, GOLGA4, GOLGB1, GOLPH3L, GON4L, GORASP2, GOSR1, GOT1, GOT2, GP1BB, GPAT3, GPATCH1, GPATCH11,
GPATCH4, GPATCH8, GPBP1, GPBP1L1, GPCPD1, GPI, GPKOW, GPN1, GPRASP2, GPRC5C, GPRIN1, GPS1, GPSM1, GPSM2, GPSM3, GRAMD1A, GRAP2, GRB10, GRB2, GRIK1, GRIK3, GRIK5, GRIPAP1, GRK2, GRSF1,
GRWD1, GSK3A, GSK3B, GSR, GSS, GSTCD, GSTP1, GTF2B, GTF2E2, GTF2F1, GTF2H1, GTF2IRD1, GTF3C1, GTF3C2, GTF3C3, GTF3C4, GTPBP1, GTSE1, GTSF1, GULP1, GYPC, GYS1, H1-10, H1-3, H1-4,
H1-5, H3BPX4, H4C1, H4C11, H4C12, H4C13, H4C14, H4C15, H4C16, H4C2, H4C3, H4C4, H4C5, H4C6, H4C8, H4C9, HACD3, HADHA, HARS2, HASPIN, HAT1, HAUS5, HAUS6, HAUS7, HBE1,
HBG1, HBG2, HBP1, HBS1L, HBZ, HCFC1, HCLS1, HDAC1, HDAC2, HDAC3, HDAC4, HDAC5, HDAC6, HDAC7, HDDC2, HDGF, HDLBP, HEATR1, HEATR3, HEATR5B, HEATR6, HEBP2, HECTD1, HECTD3, HECTD4,
HECW2, HELB, HELLS, HELZ, HEMGN, HEPH, HERC1, HERC2, HES1, HEXIM1, HEXIM2, HHEX, HIBCH, HIC2, HIPK1, HIRA, HIRIP3, HIVEP1, HJURP, HLCS, HMBOX1, HMBS, HMCES, HMG20A, HMG20B,
HMGA1, HMGB1, HMGB2, HMGCL, HMGCR, HMGCS1, HMGN1, HMGN3, HMGN4, HMGN5, HMGXB4, HMMR, HMOX2, HMX3, HNRNPA0, HNRNPA1, HNRNPA2B1, HNRNPA3, HNRNPAB, HNRNPC, HNRNPD, HNRNPDL, HNRNPF, HNRNPH1, HNRNPH2,
HNRNPH3, HNRNPK, HNRNPL, HNRNPLL, HNRNPM, HNRNPR, HNRNPU, HNRNPUL1, HOMEZ, HOOK2, HOOK3, HOXB2, HOXB4, HOXB9, HOXC9, HP1BP3, HPS4, HPS5, HRC, HS1BP3, HSD17B4, HSF1, HSP90AA1, HSP90AB1, HSP90B1,
HSPA1A, HSPA4, HSPA4L, HSPA8, HSPA9, HSPB1, HSPBP1, HSPD1, HSPH1, HTATSF1, HTT, HUWE1, HYCC1, HYCC2, HYLS1, HYPK, IARS1, IBTK, ICAM1, ICE1, ICE2, IFITM1, IFITM2, IFNAR1, IFNGR1,
IFRD1, IFT140, IFT22, IFT43, IFT54, IGF2BP1, IGF2BP2, IGF2BP3, IGF2R, IGHMBP2, IK, IKBKB, IKZF1, IKZF4, IL17RA, IL1RAP, IL27RA, ILF2, ILF3, ILKAP, ILRUN, IMMT, IMPA1, IMPDH1, IMPDH2,
INCENP, INF2, ING5, INIP, INO80D, INPP4A, INPP5E, INPP5F, INPP5J, INPPL1, INTS1, INTS10, INTS12, INTS13, INTS3, INTS4, INTS7, INTU, INVS, IP6K1, IPMK, IPO5, IPPK, IQGAP1, IQGAP2,
IQGAP3, IQSEC1, IQSEC2, IRAG2, IRAK1, IRAK2, IRAK4, IRF2BP1, IRF2BP2, IRF2BPL, IRF3, IRS2, IRX5, ISCA2, ISCU, ISL2, IST1, ITFG2, ITGA2B, ITGB3, ITGB3BP, ITGB5, ITPK1, ITPKA, ITPKC,
ITPR3, ITPRID2, ITSN1, ITSN2, IVNS1ABP, IWS1, JADE1, JADE3, JAG2, JAK2, JARID2, JDP2, JMJD1C, JMJD6, JMY, JOSD1, JPT1, JPT2, JUN, JUNB, JUND, KANK1, KANK2, KANSL1, KANSL3,
KAT14, KAT5, KAT6A, KAT6B, KAT7, KAT8, KATNA1, KATNIP, KAZN, KBTBD7, KCMF1, KCNAB2, KCNH2, KCNQ5, KCTD2, KCTD3, KCTD5, KCTD9, KDM1A, KDM1B, KDM2A, KDM2B, KDM3A, KDM3B, KDM4A,
KDM4B, KDM5A, KDM5B, KDM5C, KDM6A, KDM6B, KDM7A, KEL, KGD4, KHDRBS1, KHNYN, KHSRP, KIAA0232, KIAA0319L, KIAA0513, KIAA0586, KIAA0753, KIAA1191, KIDINS220, KIF11, KIF13A, KIF13B, KIF14, KIF15, KIF16B,
KIF18A, KIF18B, KIF1B, KIF1C, KIF20A, KIF20B, KIF21A, KIF21B, KIF22, KIF23, KIF24, KIF2A, KIF2C, KIF3B, KIF4A, KIFAP3, KIFC1, KIFC3, KLC2, KLC3, KLC4, KLF10, KLF16, KLF3, KLF9,
KLHL11, KLHL22, KMT2A, KMT2C, KMT2D, KMT2E, KMT5A, KNL1, KNOP1, KNTC1, KPNA1, KPNA2, KPNA3, KPNA4, KPNA5, KPNA6, KPNB1, KRI1, KRR1, KRT10, KRT13, KRT18, KRT19, KRT8, KRTCAP2,
KSR1, KTI12, KTN1, L3MBTL1, L3MBTL2, L3MBTL3, LAMTOR1, LAMTOR4, LAP3, LARP1, LARP1B, LARP4, LARP4B, LARP7, LARS1, LARS2, LAS1L, LASP1, LATS1, LATS2, LBH, LBR, LCA5, LCOR, LCP1,
LCP2, LDB1, LDHA, LDHB, LDLRAP1, LEMD2, LEMD3, LEO1, LIG1, LIG3, LIMA1, LIMD1, LIMK1, LIMK2, LIN28B, LIN37, LIN52, LIN54, LIN9, LLGL2, LMBRD2, LMNA, LMNB1, LMNB2, LMO7,
LMTK2, LNPEP, LNPK, LNX1, LONP1, LPIN2, LPIN3, LRBA, LRCH3, LRCH4, LRFN1, LRFN4, LRIF1, LRP5, LRP6, LRPPRC, LRRC40, LRRC41, LRRC47, LRRC8A, LRRC8C, LRRFIP1, LRRFIP2, LRWD1, LSG1,
LSM1, LSM11, LSM14A, LSM14B, LSR, LTV1, LUC7L, LUC7L2, LUC7L3, LUZP1, LUZP4, LYL1, LYN, LYRM7, LYSMD3, LYST, LZTS2, MACC1, MACF1, MACIR, MACO1, MACROH2A1, MAD1L1, MAD2L1, MAD2L1BP,
MADD, MAEA, MAF1, MAFG, MAGEC2, MAGED2, MAGI1, MAGI3, MAML1, MAML2, MAN1A1, MAP1A, MAP1B, MAP1S, MAP2K2, MAP2K7, MAP3K1, MAP3K11, MAP3K2, MAP3K20, MAP3K3, MAP3K4, MAP3K5, MAP3K6, MAP3K7,
MAP3K8, MAP3K9, MAP4, MAP4K2, MAP4K4, MAP4K5, MAP7, MAP7D1, MAP7D3, MAPK1, MAPK12, MAPK14, MAPK3, MAPK6, MAPKAP1, MAPKAPK2, MAPKAPK5, MAPRE1, MAPRE2, MAPRE3, MAPT, MARCHF3, MARCHF7, MARCHF8, MARCKS,
MARCKSL1, MARF1, MARK2, MARK3, MARK4, MARS1, MAST2, MAST3, MAST4, MASTL, MAT2A, MAT2B, MATK, MATR3, MAVS, MAX, MAZ, MBD2, MBD3, MBD4, MBD6, MBIP, MBNL1, MBOAT1, MCM2,
MCM3, MCM3AP, MCM4, MCM5, MCM6, MCM7, MCM8, MCM9, MCMBP, MCPH1, MCRIP2, MCRS1, MDC1, MDH2, MDM2, MDM4, MDN1, MEA1, MEAF6, MECOM, MECP2, MED1, MED12, MED13, MED13L,
MED14, MED15, MED18, MED19, MED24, MED26, MED27, MED30, MED9, MEF2A, MEF2C, MEF2D, MEIS1, MEIS2, MELK, MEN1, MEPCE, METTL1, METTL13, METTL15, METTL16, METTL18, METTL2A, METTL2B, METTL3,
MEX3A, MEX3B, MFAP1, MFSD6, MGA, MGRN1, MIA3, MIB2, MICAL1, MICAL2, MICAL3, MICALL1, MICALL2, MID1IP1, MIDEAS, MIEF1, MIER1, MIER2, MIER3, MIGA2, MIIP, MINDY1, MINDY2, MINDY3, MINDY4,
MINK1, MIOS, MIS18A, MIS18BP1, MITF, MKI67, MKNK1, MKNK2, MKS1, MLF1, MLF2, MLH1, MLL4, MLLT1, MLLT10, MLLT6, MLST8, MLX, MLXIP, MLXIPL, MMACHC, MMGT1, MNAT1, MOCOS, MOCS1,
MOCS2, MON1A, MON1B, MORC2, MORC3, MORF4L2, MOV10, MPDZ, MPG, MPHOSPH10, MPHOSPH6, MPHOSPH8, MPHOSPH9, MPLKIP, MPP1, MPPH, MPRIP, MPZL1, MRAP2, MRE11, MRGBP, MRPL14, MRPL19, MRPL24, MRPL46,
MRPS18B, MRPS22, MRPS28, MRPS33, MRTFA, MRTFB, MRTO4, MSH2, MSH3, MSH6, MSI2, MSL1, MSL2, MSL3, MSN, MSTO1, MTA1, MTA2, MTA3, MTBP, MTCL1, MTCL2, MTDH, MTF1, MTF2,
MTFR1, MTFR1L, MTFR2, MTHFD1L, MTM1, MTMR1, MTMR12, MTMR14, MTMR3, MTMR4, MTMR6, MTMR9, MTOR, MTPN, MTRR, MTSS2, MUC1, MUS81, MVB12A, MVD, MXRA7, MYADM, MYB, MYBBP1A, MYBL2,
MYC, MYCBP2, MYD88, MYH10, MYH14, MYH9, MYL6, MYLK3, MYO18A, MYO18B, MYO19, MYO1C, MYO1H, MYO6, MYO9A, MYO9B, MYPOP, MYSM1, N4BP1, N4BP2, N4BP3, NAA10, NAA11, NAA15, NAA30,
NAA35, NAA50, NAB1, NAB2, NACA, NACC1, NADK, NAF1, NAGK, NAMPT, NAP1L1, NAP1L4, NAPA, NARF, NARS1, NASP, NAT10, NAV1, NBAS, NBEAL2, NBN, NBR1, NCAPD2, NCAPD3, NCAPG
